Organism: Mus musculus
Source: miEAA, miRWalk Pathways mature

microRNAs (15):
- mmu-miR-7b-5p
- mmu-miR-34b-5p
- mmu-miR-9-5p
- mmu-miR-340-5p
- mmu-miR-17-5p
- mmu-miR-181b-5p
- mmu-miR-181a-5p
- mmu-miR-124-3p
- mmu-miR-362-5p
- mmu-miR-24-3p
- mmu-miR-297a-5p
- mmu-miR-149-5p
- mmu-miR-758-3p
- mmu-miR-26a-5p
- mmu-miR-324-3p

microRNA set: mmu00100 Steroid biosynthesis
